Organism: Homo sapiens
Source: DoRothEA, low-confidence levels D and E
Confidence scale: A (highest, curated) to E (lowest, predicted from motifs or co-expression)

Confidence E, positive mode of regulation (192):
AASDHPPT, ABHD10, ACTR10, ACTR6, AKAP10, ANAPC10, ANAPC16, API5, ARFIP1, ARIH2OS, ARL14EP, ASF1A, BAG4, BBS4, BEND5, BEX4, C11orf58, C17orf75, C5orf34, CBX1, CCDC121, CDC23, CDKN1B, CDKN2AIP, CGRRF1,
CLN5, CNOT10, COMMD2, COQ5, CPNE3, CRBN, CRNKL1, DCLRE1A, DCP1B, DNAJC19, DPH5, DUS4L, ECD, EFCAB6, EIF3E, ELMOD2, ESCO1, ETAA1, FAM161B, FAM185A, FBXL4, FBXO8, FCF1, GEMIN2, GIN1,
GPALPP1, GPRASP2, GTF2A1, GTPBP10, GZF1, H1-0, H3-3B, HMGB2, HMGN2, HNRNPC, ICE2, IFT46, IFT74, IMPACT, IRAK1BP1, KANSL2, KAT7, KBTBD3, KBTBD7, KLHL9, LAMTOR3, LTA4H, MAT2B, MBIP, MBLAC2,
MCM9, MED29, MED7, METTL15, METTL18, METTL23, MGME1, MRFAP1L1, NKAP, NKAPD1, OARD1, OCIAD1, ORC3, ORC5, OXR1, PDIK1L, PEX12, PEX13, PIBF1, PMS2, POC5, POLR2M, POT1, PREPL, PRPSAP2,
R3HCC1L, RBBP4, RBM43, RCN2, REST, RHBDD1, RIOK2, RMI1, RMND1, RSPRY1, SDHD, SEC22A, SETDB2, SFR1, SP3, STYX, SUPT20H, TAF9B, TASP1, TCF12, TERF1, TGDS, THAP5, THAP6, TIGD1,
TIGD6, TMEM128, TMEM209, TMEM260, TMEM68, TRAPPC11, TRIM4, TRMT5, TSNAX, UMAD1, USP1, VEZT, VMA22, WDR48, WDR5B, WDSUB1, XPO1, ZBED8L, ZBTB14, ZCCHC7, ZFAND1, ZFP37, ZFP62, ZKSCAN7, ZMYM4,
ZNF132, ZNF134, ZNF136, ZNF14, ZNF16, ZNF180, ZNF184, ZNF19, ZNF197, ZNF214, ZNF22, ZNF268, ZNF280D, ZNF3, ZNF322, ZNF350, ZNF416, ZNF433, ZNF44, ZNF441, ZNF442, ZNF561, ZNF563, ZNF57, ZNF572,
ZNF599, ZNF616, ZNF619, ZNF624, ZNF649, ZNF763, ZNF766, ZNF776, ZNF780A, ZNF791, ZNF823, ZNF836, ZNF844, ZNHIT3, ZSCAN12, ZSCAN21, ZXDA

Transcription factor: ZNF627 (zinc finger protein 627)
